ZEB2 (zinc finger E-box binding homeobox 2) (part 2 of 3)
Homo sapiens, TFLink, small- and large-scale evidence

Targets, continued:
GSDMD, GSE1, GSK3A, GSK3B, GSKIP, GSPT1, GSR, GSTA4, GSTCD, GSTO1, GSTO2, GSTP1, GTF2A1, GTF2B, GTF2E1, GTF2H1, GTF2H4, GTF2I, GTF2IRD1, GTF3A, GTF3C2, GTF3C3, GTF3C5, GTPBP1, GTPBP2,
GTPBP3, GTPBP4, GTPBP8, GTSF1, GTSF1L, GUCA1A, GUCD1, GUCY1A2, GUF1, GUK1, GULP1, GUSB, GXYLT1, GXYLT2, GYPB, GYPC, GYS1, GZF1, H1-0, H1-3, H2AC11, H2AC12, H2AC20, H2AC21, H2AC25,
H2AC4, H2AC6, H2AZ1, H2BC12, H2BC13, H2BC15, H2BC18, H2BC21, H2BC4, H2BC5, H2BC9, H3-3A, H3C1, H4C1, H6PD, HACD1, HACD2, HACD3, HACE1, HACL1, HACL2, HADH, HADHA, HAGH, HAPSTR1,
HARBI1, HARS2, HAT1, HAUS1, HAUS2, HAUS4, HAUS5, HAUS6, HAVCR2, HAX1, HBA1, HBD, HBEGF, HBM, HBP1, HBQ1, HBZ, HCFC1, HCFC1R1, HCLS1, HDAC11, HDAC2, HDAC3, HDAC4, HDAC5,
HDAC6, HDAC7, HDAC8, HDAC9, HDDC2, HDDC3, HDGF, HDHD3, HDLBP, HEATR3, HEATR5A, HEATR5B, HEATR6, HEBP2, HECA, HECTD1, HECTD3, HECTD4, HECW2, HELB, HELQ, HELZ, HEMGN, HEMK1, HEPACAM2,
HEPH, HERC1, HERC3, HERPUD1, HERPUD2, HES1, HES2, HES4, HES7, HESX1, HEXA, HEXIM1, HEXIM2, HEY2, HFM1, HGFAC, HGSNAT, HIBCH, HIC1, HID1, HIF1A, HIGD2A, HIKESHI, HILPDA, HINT2,
HINT3, HIP1, HIP1R, HIPK1, HIRA, HIRIP3, HIVEP1, HIVEP3, HJURP, HJV, HK1, HK2, HLA-DMA, HLA-DQA1, HLTF, HMBOX1, HMBS, HMCES, HMG20A, HMGA1, HMGB1, HMGB2, HMGCS1, HMGN1, HMGN2,
HMGN3, HMGN4, HMGXB3, HMGXB4, HMMR, HMOX2, HNRNPA0, HNRNPA3, HNRNPAB, HNRNPD, HNRNPDL, HNRNPF, HNRNPH2, HNRNPH3, HNRNPK, HNRNPL, HNRNPLL, HNRNPM, HNRNPR, HNRNPUL1, HOMER1, HOMER2, HOMEZ, HOOK2, HOXA10,
HOXA13, HOXB2, HOXB3, HOXB4, HOXB6, HOXB9, HOXC4, HOXC5, HOXC6, HOXD11, HOXD3, HPD, HPF1, HPGD, HPN, HPS3, HPS4, HPS5, HPS6, HPSE, HRC, HROB, HS2ST1, HS6ST3, HSBP1,
HSCB, HSD11B1L, HSD11B2, HSD17B10, HSD17B11, HSD17B14, HSD17B4, HSD17B6, HSDL2, HSP90AA1, HSP90B1, HSPA13, HSPA1A, HSPA1B, HSPA1L, HSPA2, HSPA4, HSPA4L, HSPA5, HSPA9, HSPB2, HSPB2-C11orf52, HSPB6, HSPB9, HSPBAP1,
HSPBP1, HSPD1, HSPE1, HSPE1-MOB4, HSPG2, HSPH1, HTATSF1, HTD2, HTR3A, HTR3D, HTR5A, HTRA2, HUS1, HUS1B, HVCN1, HYAL2, HYCC2, HYKK, HYOU1, IAPP, IARS1, IARS2, IBA57, IBTK, ICA1,
ICA1L, ICAM4, ICAM5, ICE1, ICE2, ID1, ID2, IDE, IDH1, IDH3A, IDH3G, IDI1, IDUA, IER2, IER3, IER3IP1, IER5L, IFFO2, IFI16, IFI30, IFIT3, IFITM2, IFITM3, IFNAR1, IFNGR1,
IFNL1, IFRD1, IFRD2, IFT172, IFT20, IFT25, IFT38, IFT46, IFT52, IFT56, IFT57, IFT70A, IFT70B, IFT74, IFT80, IFT81, IFT88, IFTAP, IGBP1, IGDCC4, IGF1, IGF1R, IGF2, IGF2BP1, IGF2BP2,
IGF2BP3, IGF2R, IGFBP4, IGHD3-10, IGHD3-9, IGHMBP2, IGLV1-44, IGLV1-47, IGLV2-33, IGLV3-10, IGLV3-12, IGLV3-21, IGLV3-32, IGLV6-57, IGLV9-49, IGSF1, IGSF3, IGSF9, IKBKB, IKZF3, IKZF4, IL10, IL10RA, IL10RB, IL11,
IL12B, IL12RB1, IL13RA1, IL15RA, IL17C, IL17RA, IL17RC, IL17RD, IL18BP, IL18RAP, IL19, IL1B, IL1R1, IL23A, IL2RB, IL4, IL40, IL4I1, IL5, IL5RA, IL6, IL6R, IL6ST, IL9R, ILF2,
ILF3, ILKAP, ILRUN, IMMP1L, IMMT, IMP4, IMPA1, IMPA2, IMPDH2, INAFM1, INCA1, INCENP, ING1, ING2, ING3, ING4, INHA, INHBE, INIP, INO80, INO80B, INO80B-WBP1, INO80C, INO80E, INPP4A,
INPP5B, INPP5F, INPP5J, INPPL1, INSIG1, INSIG2, INSL6, INSRR, INSYN2B, INTS1, INTS11, INTS12, INTS13, INTS14, INTS4, INTS5, INTS6L, INTS9, INVS, IP6K2, IPMK, IPO11, IPO13, IPO4, IPO7,
IPO8, IPPK, IQANK1, IQCB1, IQCH, IQCK, IQCN, IQGAP1, IQGAP2, IQGAP3, IQUB, IRF1, IRF2, IRF2BP1, IRF2BPL, IRF3, IRF6, IRF7, IRF9, IRS2, IRX3, ISCA1, ISCA2, ISCU, ISG15,
ISG20, ISG20L2, ISL2, ISLR2, ISOC1, ISOC2, IST1, ISX, ISY1, ISYNA1, ITCH, ITFG2, ITGA2, ITGA2B, ITGA5, ITGA7, ITGA8, ITGAE, ITGAV, ITGAX, ITGB1, ITGB3BP, ITGB7, ITK, ITM2A,
ITM2B, ITM2C, ITPA, ITPKA, ITPKC, ITPR1, ITPR2, ITPRIP, ITSN1, ITSN2, IVNS1ABP, IWS1, IZUMO1, IZUMO4, JADE1, JADE2, JADE3, JAK1, JARID2, JDP2, JKAMP, JMJD1C, JMJD4, JMJD6, JMY,
JOSD1, JOSD2, JPH2, JPT1, JPT2, JRK, JRKL, JTB, JUN, JUND, JUP, KANK2, KANK3, KANSL1, KANSL1L, KARS1, KAT14, KAT2A, KAT2B, KAT5, KAT6A, KAT6B, KAT7, KAT8, KATNA1,
KATNAL1, KATNAL2, KATNB1, KATNBL1, KAZALD1, KAZN, KBTBD2, KBTBD4, KBTBD6, KBTBD7, KBTBD8, KCMF1, KCNAB2, KCNB1, KCNC3, KCNC4, KCND1, KCNE5, KCNG3, KCNH2, KCNH3, KCNH4, KCNH8, KCNIP2, KCNJ11,
KCNJ6, KCNJ8, KCNK1, KCNK5, KCNMA1, KCNMB3, KCNMB4, KCNN3, KCNN4, KCNQ2, KCNQ5, KCTD1, KCTD10, KCTD11, KCTD14, KCTD15, KCTD16, KCTD18, KCTD19, KCTD2, KCTD20, KCTD21, KCTD3, KCTD5, KCTD9,
KDELR2, KDF1, KDM1A, KDM1B, KDM2A, KDM2B, KDM3A, KDM4A, KDM4B, KDM5A, KDM5B, KDM5C, KDM6B, KDM7A, KDM8, KEAP1, KEL, KGD4, KHDC1, KHDC4, KHDRBS1, KIAA0040, KIAA0319, KIAA0319L, KIAA0513,
KIAA0586, KIAA0753, KIAA0825, KIAA1143, KIAA1191, KIAA1328, KIAA1586, KIAA1958, KIAA2013, KICS2, KIF11, KIF13A, KIF15, KIF18A, KIF1B, KIF1C, KIF20A, KIF20B, KIF22, KIF23, KIF26A, KIF3A, KIF3C, KIF5A, KIF9,
KIFBP, KIFC2, KIFC3, KIRREL2, KISS1R, KIZ, KLC1, KLC3, KLF1, KLF10, KLF11, KLF13, KLF3, KLF4, KLF6, KLF7, KLHDC1, KLHDC10, KLHDC2, KLHDC3, KLHDC4, KLHDC8A, KLHDC8B, KLHDC9, KLHL10,
KLHL17, KLHL18, KLHL20, KLHL22, KLHL23, KLHL24, KLHL26, KLHL27, KLHL28, KLHL32, KLHL6, KLK1, KLK10, KLK12, KLK13, KLK2, KLK4, KLK5, KLK9, KLRC1, KLRG1, KLRK1, KMO, KMT2A, KMT2B,
KMT2D, KMT2E, KMT5A, KMT5B, KMT5C, KNL1, KNOP1, KNSTRN, KPNA1, KPNA3, KPNA4, KPNA6, KPTN, KRABD2, KRABD3, KRAS, KRCC1, KREMEN1, KRIT1, KRR1, KRT10, KRT10-AS1, KRT15, KRT17, KRT18,
KRT19, KRT28, KRT3, KRT5, KRT7, KRT75, KRT79, KRT8, KRT80, KRTAP10-5, KRTAP10-6, KRTAP12-1, KRTAP2-3, KRTAP2-4, KRTAP5-10, KRTCAP2, KRTCAP3, KSR1, KSR2, KTN1, KXD1, KYAT1, KYAT3, L2HGDH, L3MBTL1,
L3MBTL2, LACTB, LAMA5, LAMB1, LAMB3, LAMP1, LAMTOR2, LAMTOR4, LAMTOR5, LANCL1, LANCL2, LAPTM4A, LAPTM4B, LARP1, LARP1B, LARP4, LARP4B, LARP6, LARP7, LARS1, LARS2, LAS1L, LASP1, LATS1, LBR,
LBX2, LCA5, LCA5L, LCLAT1, LCMT1, LCMT2, LCN15, LCOR, LCORL, LCTL, LDAF1, LDAH, LDB3, LDHA, LDLR, LDLRAP1, LEF1, LEKR1, LEMD1, LEMD2, LEMD3, LENG8, LEO1, LEPR, LEPROT,
LEPROTL1, LETM1, LETMD1, LFNG, LGALS1, LGALS12, LGALS3, LGALS8, LGI4, LGMN, LGR4, LHFPL2, LHFPL5, LHX2, LHX3, LHX9, LIG1, LIG4, LILRA2, LIMA1, LIMD1, LIMD2, LIMK2, LIMS1, LIN28B,
LIN37, LIN54, LIN7B, LIN7C, LIN9, LINC03040, LINS1, LIPC, LIPH, LIPT1, LIPT2, LITAF, LLGL1, LLGL2, LLPH, LMAN1L, LMAN2, LMAN2L, LMBR1, LMBRD1, LMBRD2, LMF1, LMF2, LMLN, LMNA,
LMNB1, LMNB2, LMNTD2, LMO2, LMO4, LMO7, LMTK2, LMTK3, LNP1, LNPEP, LNPK, LNX1, LNX2, LOC100505841, LOC112694756, LOC114841037, LOC402624, LOC441493, LOC645967, LOC730098, LONP2, LONRF1, LONRF3, LOXHD1, LOXL1,
LPAR3, LPCAT3, LPCAT4, LPGAT1, LPIN2, LPIN3, LPXN, LRATD2, LRBA, LRCH4, LRFN2, LRFN4, LRG1, LRGUK, LRIF1, LRIG1, LRIG2, LRIT3, LRMDA, LRP1, LRP10, LRP11, LRP2BP, LRP3, LRP5,
LRP6, LRR1, LRRC27, LRRC36, LRRC37A3, LRRC37B, LRRC3C, LRRC40, LRRC41, LRRC42, LRRC45, LRRC46, LRRC47, LRRC49, LRRC57, LRRC58, LRRC59, LRRC61, LRRC8A, LRRC8B, LRRC8C, LRRC8D, LRRC8E, LRRD1, LRRFIP2,
LRSAM1, LRTOMT, LRWD1, LSG1, LSM10, LSM11, LSM12, LSM14A, LSM2, LSM3, LSM4, LSM5, LSM8, LSR, LSS, LST1, LTA4H, LTB4R, LTB4R2, LTBP1, LTBP3, LTBP4, LTK, LTN1, LTV1,
LUC7L, LUC7L2, LXN, LY6G5C, LY6K, LYL1, LYN, LYNX1, LYPD3, LYPD5, LYPD6, LYPLA2, LYPLAL1, LYRM1, LYRM2, LYRM4, LYRM7, LYSET, LYSMD1, LYSMD2, LYSMD3, LYVE1, LZIC, LZTR1, M6PR,
MACC1, MACF1, MACIR, MACO1, MAD1L1, MAD2L1, MAD2L1BP, MADCAM1, MAEA, MAEL, MAF1, MAFG, MAFK, MAGEA12, MAGEA8, MAGED1, MAGEF1, MAGIX, MAGOHB, MAIP1, MAK, MAML1, MAML3, MAMSTR, MAN1A1,
MAN1A2, MAN1B1, MAN2A1, MAN2A2, MAN2C1, MANBAL, MANF, MANSC1, MAP1A, MAP1B, MAP1LC3B, MAP1LC3B2, MAP1S, MAP2K1, MAP2K2, MAP2K5, MAP3K1, MAP3K10, MAP3K12, MAP3K13, MAP3K2, MAP3K20, MAP3K21, MAP3K3, MAP3K4,
MAP3K5, MAP3K6, MAP3K7, MAP3K8, MAP4, MAP4K1, MAP4K2, MAP4K3, MAP4K4, MAP4K5, MAP7, MAP9, MAPDA, MAPK1, MAPK10, MAPK12, MAPK13, MAPK14, MAPK1IP1L, MAPK4, MAPK7, MAPK8, MAPK8IP3, MAPK9, MAPKAPK3,
MAPKAPK5, MAPKBP1, MAPRE3, MARCHF2, MARCHF3, MARCHF5, MARCHF6, MARCHF7, MARCHF8, MARCHF9, MARCKS, MARF1, MARK2, MARK3, MARK4, MARS1, MARS2, MARVELD1, MARVELD3, MASP1, MASP2, MAST1, MAST2, MAST3, MAST4,
MASTL, MAT2A, MATCAP2, MATN1, MATR3, MAU2, MAX, MAZ, MBD3L1, MBD4, MBD5, MBLAC1, MBLAC2, MBNL1, MBOAT1, MBOAT2, MBOAT4, MBOAT7, MBP, MBTPS1, MBTPS2, MC1R, MCAM, MCAT, MCC,
MCCC2, MCEE, MCEMP1, MCF2L, MCF2L2, MCFD2, MCM10, MCM3, MCM3AP, MCM7, MCM9, MCMBP, MCOLN1, MCPH1, MCRIP1, MCRIP2, MCRS1, MCTP1, MDC1, MDGA1, MDH1, MDH2, MDM2, MDM4, MDP1,
ME1, ME2, MEA1, MEAF6, MEAK7, MECOM, MECR, MED11, MED12, MED12L, MED13L, MED14, MED15, MED17, MED18, MED20, MED22, MED23, MED24, MED25, MED26, MED27, MED29, MED8, MEF2A,
MEF2B, MEF2C, MEF2D, MEGF11, MEGF6, MEIS1, MEIS2, MELTF, MEMO1, MEOX2, MEPCE, MESP2, METAP1, METAP1D, METTL1, METTL13, METTL14, METTL15, METTL16, METTL17, METTL21A, METTL23, METTL25, METTL25B, METTL26,
METTL3, METTL4, METTL5, METTL6, METTL9, MEX3A, MEX3B, MEX3C, MEX3D, MFAP1, MFAP3, MFAP3L, MFAP4, MFF, MFGE8, MFN1, MFN2, MFSD1, MFSD11, MFSD6, MFSD8, MGAT1, MGAT4B, MGAT5, MGAT5B,
MGME1, MGRN1, MGST3, MIA3, MIB1, MIB2, MICAL2, MICALL1, MICALL2, MICB, MICOS10, MICOS10-NBL1, MICOS13, MICU1, MICU3, MIDEAS, MIDN, MIEF2, MIGA1, MIMS1, MINDY1, MINDY2, MINPP1, MIOS, MIOX,
MIPOL1, MIR9-1HG, MIS12, MIS18BP1, MISFA, MISO1, MITD1, MITF, MIX23, MKI67, MKKS, MKLN1, MKNK1, MKRN1, MKRN2, MKRN3, MLEC, MLF1, MLH1, MLH3, MLKL, MLLT11, MLLT6, MLXIP, MLXIPL,
MMACHC, MMADHC, MMD, MMP15, MMUT, MNAT1, MNMIP1, MNS1, MNT, MNX1, MOB3A, MOB4, MOCOS, MOCS1, MOCS2, MOGAT2, MOGAT3, MOK, MON1A, MON2, MORC2, MORF4L1, MORF4L2, MORN2, MORN3,
MORN4, MORN5, MOSPD1, MOSPD2, MOV10, MPC2, MPDU1, MPHOSPH10, MPHOSPH9, MPI, MPIG6B, MPLKIP, MPND, MPO, MPP2, MPPE1, MPRIP, MPST, MPV17, MPV17L2, MPZ, MPZL1, MPZL3, MRFAP1, MRFAP1L1,
MRGPRG, MRM1, MRM2, MRM3, MRNIP, MROH1, MRPL1, MRPL10, MRPL11, MRPL13, MRPL14, MRPL15, MRPL16, MRPL17, MRPL19, MRPL2, MRPL20, MRPL21, MRPL22, MRPL24, MRPL27, MRPL28, MRPL3, MRPL30, MRPL32,
MRPL33, MRPL35, MRPL37, MRPL38, MRPL39, MRPL4, MRPL40, MRPL41, MRPL42, MRPL44, MRPL47, MRPL48, MRPL49, MRPL50, MRPL51, MRPL54, MRPL55, MRPL58, MRPL9, MRPS10, MRPS15, MRPS16, MRPS17, MRPS18A, MRPS18B,
MRPS18C, MRPS23, MRPS24, MRPS25, MRPS26, MRPS28, MRPS30, MRPS31, MRPS33, MRPS34, MRPS6, MRPS7, MRPS9, MRRF, MRS2, MRTFA, MRTFB, MRTO4, MS4A2, MS4A3, MS4A8, MSANTD1, MSANTD2, MSANTD3, MSANTD4,
MSH3, MSH5, MSH6, MSL1, MSMO1, MSMP, MSRB1, MSRB2, MST1, MST1R, MSTO1, MSX1, MT2A, MTA1, MTA3, MTBP, MTCH2, MTCL2, MTCP1, MTDH, MTERF1, MTERF3, MTERF4, MTF1, MTF2,
MTFP1, MTFR1L, MTFR2, MTG1, MTG2, MTHFD1, MTHFD2L, MTHFR, MTHFS, MTIF2, MTIF3, MTM1, MTMR14, MTMR2, MTMR4, MTMR8, MTMR9, MTNAP1, MTO1, MTOR, MTPN, MTR, MTRES1, MTREX, MTRF1,
MTRF1L, MTRFR, MTTP, MTURN, MTUS1, MTX1, MTX2, MUC1, MUC12, MUC20, MUC3A, MUC4, MUC5B, MUL1, MUTYH, MVB12A, MVK, MXD3, MXI1, MYB, MYBL1, MYBPHL, MYC, MYCBP2, MYCL,
MYD88, MYDGF, MYEOV, MYH10, MYH7B, MYH9, MYL12A, MYL12B, MYL3, MYL5, MYL6, MYL6B, MYL7, MYLIP, MYLK3, MYNN, MYO15A, MYO18A, MYO18B, MYO19, MYO1F, MYO1H, MYO3A, MYO5B, MYO5C,
MYO6, MYO9A, MYO9B, MYOM3, MYORG, MYPOP, MZF1, MZT2A, N4BP2, N4BP2L1, N4BP2L2, NAA10, NAA15, NAA16, NAA20, NAA30, NAA35, NAA38, NAA40, NAA50, NAA60, NAALADL1, NAB1, NAB2, NABP1,
NABP2, NACA, NACC1, NADK, NAE1, NAGK, NAGLU, NAGPA, NAGS, NAIF1, NAMPT, NANOS3, NAP1L5, NAPA, NAPB, NAPEPLD, NAPRT, NAPSA, NARF, NARS1, NAT10, NATD1, NAV2, NAXE, NBAS,
NBL1, NBN, NBPF1, NBPF11, NBPF12, NBPF15, NBPF19, NBR1, NCAM1, NCAPD2, NCAPG, NCAPG2, NCAPH, NCAPH2, NCBP1, NCBP2, NCBP2AS2, NCBP2L, NCCRP1, NCDN, NCEH1, NCK1, NCK2, NCLN, NCOA1,
NCOA2, NCOA3, NCOA4, NCOA6, NCOA7, NCOR2, NCR3, NCR3LG1, NCSTN, NDC1, NDC80, NDEL1, NDFIP2, NDOR1, NDRG2, NDRG3, NDRG4, NDST1, NDST2, NDUFA11, NDUFA12, NDUFA13, NDUFA2, NDUFA3, NDUFA5,
NDUFA7, NDUFA9, NDUFAB1, NDUFAF1, NDUFAF3, NDUFAF4, NDUFAF5, NDUFAF7, NDUFAF8, NDUFB10, NDUFB11, NDUFB3, NDUFB5, NDUFB6, NDUFB7, NDUFB8, NDUFB9, NDUFC1, NDUFC2, NDUFC2-KCTD14, NDUFS2, NDUFS3, NDUFS5, NDUFS6, NDUFS7,
NDUFV1, NDUFV3, NEBL, NECAB2, NECAP1, NECAP2, NECTIN1, NECTIN2, NEDD4L, NEDD8, NEDD8-MDP1, NEIL1, NEK11, NEK2, NEK3, NEK4, NEK7, NEK8, NEK9, NELFA, NELFB, NELFE, NEMP1, NEMP2, NET1,
NEU1, NEU3, NEU4, NEURL1, NEURL2, NEURL3, NFAT5, NFATC2, NFATC2IP, NFATC4, NFE2, NFE2L1, NFE2L2, NFIA, NFIB, NFIC, NFIL3, NFIX, NFKB1, NFKB2, NFKBIA, NFKBIB, NFKBIL1, NFKBIZ, NFS1,
NFX1, NFXL1, NFYA, NFYC, NGRN, NHEJ1, NHERF1, NHLH1, NHLRC2, NHLRC3, NHLRC4, NIBAN1, NIBAN2, NIBAN3, NICN1, NICOL1, NIF3L1, NIN, NIP7, NIPA2, NIPAL1, NIPAL3, NIPBL, NIPSNAP1, NIPSNAP2,
NIPSNAP3A, NISCH, NIT1, NIT2, NKAIN4, NKAP, NKAPD1, NKIRAS1, NKIRAS2, NKPD1, NKTR, NKX2-2, NKX3-2, NLE1, NLGN1, NLK, NLN, NLRP1, NLRP12, NLRP2, NLRX1, NME1, NME2, NME3, NME4,
NME5, NME7, NMI, NMNAT1, NMNAT3, NMRAL1, NMRK1, NMT1, NMT2, NMU, NNMT, NNT, NOB1, NOC2L, NOC3L, NOC4L, NOCT, NOD1, NOD2, NOL10, NOL12, NOL3, NOL4L, NOL7, NOL8,
NOLC1, NOM1, NONO, NOP10, NOP14, NOP16, NOP53, NOP56, NOP9, NOS3, NOSIP, NOTCH2, NOTCH2NLA, NOXA1, NPAS3, NPAT, NPC1, NPC2, NPDC1, NPFFR2, NPHP4, NPIPB2, NPL, NPLOC4, NPRL2,
NPRL3, NPTX1, NPTXR, NPW, NQO1, NQO2, NR0B2, NR1D1, NR1D2, NR1H2, NR1H3, NR1I2, NR2C1, NR2C2, NR2F2, NR2F6, NR3C1, NR3C2, NR4A1, NR4A2, NR5A1, NR6A1, NRARP, NRBP1, NRDE2,
NREP, NRF1, NRG4, NRL, NRM, NRN1L, NRP1, NRP2, NRSN2, NRXN2, NSA2, NSD2, NSD3, NSFL1C, NSL1, NSMAF, NSMCE1, NSMCE2, NSUN3, NSUN4, NSUN6, NT5C2, NT5C3A, NT5C3B, NT5DC2,
NT5DC4, NTAN1, NTAQ1, NTHL1, NTMT1, NTN3, NTRK1, NUAK1, NUB1, NUBP1, NUBP2, NUCB1, NUCB2, NUCKS1, NUDCD1, NUDCD3, NUDT1, NUDT13, NUDT17, NUDT18, NUDT19, NUDT3, NUDT4, NUDT4B, NUDT5,
NUDT6, NUDT7, NUDT8, NUDT9, NUF2, NUFIP1, NUFIP2, NUMA1, NUMBL, NUP107, NUP133, NUP153, NUP155, NUP160, NUP205, NUP210, NUP214, NUP37, NUP42, NUP43, NUP50, NUP54, NUP85, NUP88, NUP93,
NUPR1, NUS1, NUSAP1, NUTF2, NUTM1, NVL, NXF1, NXN, NXNL2, NXPH4, NXT1, NXT2, NYAP1, OARD1, OAS3, OAT, OAZ1, OAZ2, OAZ3, OBSL1, OCA2, OCC1, OCEL1, OCIAD1, OCIAD2,
ODAD3, ODAD4, ODC1, ODF4, ODR4, OGA, OGDH, OGFOD1, OGFOD2, OGFOD3, OGFR, OGN, OGT, OIP5, OLA1, OLFM2, OMA1, OOSP4A, OPA1, OPN1SW, OPN3, OPTN, OR10H1, OR10S1, OR2AT4,
OR6J1, OR7D2, OR7G1, ORAI3, ORC1, ORC2, ORC4, ORC6, ORMDL2, ORMDL3, OSBP2, OSBPL10, OSBPL11, OSBPL2, OSBPL7, OSBPL8, OSBPL9, OSCAR, OSER1, OSGEP, OSGEPL1, OSGIN2, OSMR, OSTF1, OTOP2,
OTUB1, OTUB2, OTUD4, OTUD6B, OTUD7B, OTULIN, OTX1, OVCA2, OXA1L, OXCT1, OXLD1, OXNAD1, OXSR1, P2RX1, P2RX6, P2RY1, P3H2, P3H3, P3H4, P4HA1, P4HA2, P4HB, P4HTM, PA2G4, PAAF1,
PAAT, PABIR1, PABPC1, PABPC1L, PABPN1, PACC1, PACRG, PACSIN1, PACSIN2, PADI4, PAF1, PAFAH1B1, PAFAH1B2, PAFAH1B3, PAFAH2, PAGR1, PAICS, PAIP1, PAIP2, PAK1, PAK1IP1, PAK2, PAK4, PALB2, PALD1,
PALMD, PALS1, PAMR1, PANK1, PANK3, PANK4, PANX1, PAOX, PAPOLA, PAQR3, PAQR4, PAQR8, PARD3B, PARD6A, PARD6B, PARK7, PARL, PARN, PARP1, PARP10, PARP14, PARP2, PARP3, PARP4, PARP6,
PARPBP, PASK, PATJ, PATL1, PATL2, PATZ1, PAX6, PAXBP1, PAXIP1, PAXX, PBK, PBLD, PBX1, PBX3, PCBP1, PCBP2, PCBP3, PCBP4, PCDH1, PCDH12, PCDH8, PCDH9, PCDHGB2, PCED1A, PCED1B,
PCF11, PCGF1, PCGF2, PCGF3, PCGF5, PCID2, PCIF1, PCK1, PCK2, PCLAF, PCM1, PCNA, PCNP, PCNX2, PCSK2, PCSK4, PCSK6, PCSK7, PCTP, PCYOX1, PCYOX1L, PCYT1A, PCYT2, PDAP1, PDCD10,
PDCD2, PDCD2L, PDCD4, PDCD6, PDCD6IP, PDCL, PDE11A, PDE12, PDE2A, PDE4A, PDE4C, PDE4D, PDE6D, PDE6G, PDE7A, PDE8A, PDGFA, PDGFB, PDGFC, PDGFD, PDHX, PDIA5, PDIK1L, PDK1, PDK3,
PDLIM1, PDLIM5, PDLIM7, PDPK1, PDS5A, PDS5B, PDSS1, PDSS2, PDXDC1, PDXK, PDXP, PDZD2, PDZD7, PDZD8, PDZK1, PEAK1, PECR, PEF1, PELI1, PELI2, PELI3, PELP1, PEMT, PER1, PER3,
PERP, PES1, PET100, PET117, PEX1, PEX11A, PEX11B, PEX11G, PEX12, PEX13, PEX14, PEX16, PEX26, PEX3, PEX6, PEX7, PFDN1, PFDN2, PFDN4, PFDN6, PFKFB2, PFKFB3, PFKM, PFKP, PFN1,
PFN2, PGAM5, PGAP1, PGAP2, PGAP3, PGAP4, PGBD2, PGBD3, PGBD5, PGC, PGCKA1, PGD, PGGHG, PGGT1B, PGK1, PGLS, PGM2, PGM2L1, PGM3, PGP, PGPEP1, PGRMC2, PHACTR2, PHACTR4, PHAF1,
PHB1, PHB2, PHC1, PHC2, PHETA1, PHF1, PHF10, PHF12, PHF13, PHF14, PHF2, PHF20, PHF21A, PHF23, PHF3, PHF5A, PHF6, PHF8, PHGDH, PHGR1, PHIP, PHKA1, PHKA2, PHLDA2, PHLDB1,
PHLDB3, PHLPP1, PHLPP2, PHOSPHO2, PHPT1, PHRF1, PHTF1, PHTF2, PHYHIP, PI4K2B, PI4KA, PIAS1, PIAS4, PIBF1, PICALM, PICK1, PIDD1, PIERCE2, PIEZO1, PIGB, PIGBOS1, PIGC, PIGF, PIGG, PIGK,
PIGL, PIGM, PIGN, PIGO, PIGP, PIGQ, PIGS, PIGU, PIGV, PIGW, PIGY, PIH1D2, PIK3C2A, PIK3CA, PIK3CG, PIK3R1, PIK3R3, PIK3R4, PIKFYVE, PIM1, PIM2, PIM3, PIN1, PINX1, PIP4K2C,
PIP4P1, PIP4P2, PIP5K1B, PIP5K1C, PIP5KL1, PIPOX, PIR, PISD, PITHD1, PITPNA, PITPNM1, PITPNM2, PITRM1, PITX1, PJA2, PJVK, PKD1, PKD1L2, PKHD1L1, PKIB, PKIG, PKLR, PKM, PKMYT1, PKN1,
PKN2, PKNOX1, PKP2, PKP3, PKP4, PLA1A, PLA2G12A, PLA2G15, PLA2G1B, PLA2G4C, PLA2G4F, PLA2G6, PLAA, PLAAT1, PLAAT3, PLAAT4, PLAAT5, PLAC8, PLAG1, PLAGL1, PLAT, PLAU, PLAUR, PLBD2, PLCB1,
PLCB2, PLCB4, PLCD1, PLCE1, PLCG1, PLCG2, PLCH1, PLCXD1, PLCXD2, PLD1, PLD2, PLEC, PLEK2, PLEKHA1, PLEKHA3, PLEKHA4, PLEKHA5, PLEKHA8, PLEKHB1, PLEKHB2, PLEKHF1, PLEKHF2, PLEKHG1, PLEKHG2, PLEKHG4,
PLEKHG5, PLEKHG6, PLEKHH3, PLEKHJ1, PLEKHM1, PLEKHM3, PLEKHN1, PLEKHO1, PLEKHO2, PLIN4, PLIN5, PLK3, PLK4, PLK5, PLLP, PLOD1, PLOD3, PLP2, PLPBP, PLPP3, PLPP6, PLPP7, PLPPR3, PLRG1, PLS1,
PLSCR1, PLSCR2, PLXDC1, PLXNA1, PLXNA3, PLXNB1, PLXNB2, PLXNB3, PLXND1, PM20D2, PML, PMM2, PMPCA, PMPCB, PMS2, PMVK, PNCK, PNISR, PNKD, PNKP, PNMT, PNN, PNP, PNPLA1, PNPLA3,
PNPLA4, PNPLA6, PNPLA7, PNPLA8, PNPO, PNPT1, PNRC1, PNRC2, POC1A, POC1B, POC1B-GALNT4, POC5, POFUT1, POFUT3, POGLUT1, POGLUT2, POGLUT3, POLA1, POLA2, POLB, POLD1, POLD3, POLD4, POLDIP3, POLE2,
POLE3, POLE4, POLG, POLG2, POLH, POLI, POLK, POLR1B, POLR1C, POLR1D, POLR1G, POLR1H, POLR2A, POLR2B, POLR2C, POLR2D, POLR2E, POLR2G, POLR2J, POLR2K, POLR3A, POLR3B, POLR3D, POLR3E, POLR3GL,
POLR3K, POLRMT, POM121L2, POMGNT2, POMP, POMT1, POMT2, PON2, PON3, POP1, POP7, POPDC2, POPDC3, POR, PORCN, POU2F1, POU3F2, POU4F1, POU5F1, POU6F1, PPA1, PPAN, PPARD, PPBP, PPCDC,
PPFIA1, PPFIA3, PPFIA4, PPFIBP1, PPFIBP2, PPHLN1, PPIA, PPIB, PPID, PPIF, PPIG, PPIH, PPIL1, PPIL2, PPIL3, PPIL4, PPIL6, PPIP5K2, PPM1A, PPM1B, PPM1D, PPM1E, PPM1F, PPM1G, PPM1H,
PPM1J, PPM1K, PPME1, PPOX, PPP1CB, PPP1R10, PPP1R11, PPP1R12B, PPP1R12C, PPP1R13B, PPP1R13L, PPP1R14B, PPP1R14C, PPP1R14D, PPP1R15A, PPP1R16A, PPP1R16B, PPP1R1B, PPP1R21, PPP1R26, PPP1R35, PPP1R37, PPP1R3B, PPP1R3D, PPP1R3E,
PPP1R3F, PPP1R7, PPP1R9A, PPP1R9B, PPP2CA, PPP2CB, PPP2R1A, PPP2R1B, PPP2R2A, PPP2R2D, PPP2R3B, PPP2R3C, PPP2R5A, PPP2R5B, PPP2R5C, PPP3CA, PPP4R1, PPP4R3A, PPP4R3B, PPP5D1P, PPP6C, PPP6R1, PPP6R2, PPP6R3, PPRC1,
PPT1, PPT2, PPWD1, PQBP1, PRADC1, PRAM1, PRAME, PRCC, PRCP, PRDM1, PRDM10, PRDM2, PRDM6, PRDX1, PRDX2, PRDX3, PRDX5, PRDX6, PREB, PRELID1, PRELID2, PREP, PREPL, PRH1, PRICKLE3,
PRICKLE4, PRIM1, PRIMPOL, PRKAB1, PRKAB2, PRKACA, PRKAG2, PRKAR1A, PRKAR1B, PRKAR2B, PRKCA, PRKCB, PRKCE, PRKCI, PRKCQ, PRKCSH, PRKD2, PRKN, PRKRA, PRKRIP1, PRMT2, PRMT2IP, PRMT5, PRMT6, PRMT7,
PRMT9, PRNP, PROCA1, PROCR, PROKR1, PRORP, PROS1, PROSER3, PRP4K, PRPF18, PRPF19, PRPF3, PRPF31, PRPF38A, PRPF38B, PRPF39, PRPF4, PRPF40A, PRPF40B, PRPF6, PRPH, PRPS1, PRPS2, PRPSAP1, PRPSAP2,
PRR11, PRR12, PRR13, PRR14, PRR14L, PRR19, PRR29, PRR3, PRR36, PRR4, PRR5, PRR7, PRR9, PRRC1, PRRC2B, PRRG2, PRRT1, PRRT3, PRRT4, PRSS16, PRSS2, PRSS22, PRSS27, PRSS3, PRSS36,
PRSS8, PRTFDC1, PRUNE1, PRXL2B, PRXL2C, PSAP, PSCA, PSD, PSEN2, PSENEN, PSIP1, PSKH1, PSMA1, PSMA2, PSMA4, PSMB1, PSMB2, PSMB3, PSMB4, PSMB5, PSMB7, PSMC1, PSMC2, PSMC3, PSMC3IP,
PSMC4, PSMC5, PSMC6, PSMD1, PSMD10, PSMD11, PSMD12, PSMD13, PSMD3, PSMD4, PSMD5, PSMD7, PSMD8, PSMD9, PSME1, PSME3, PSME3IP1, PSME4, PSMF1, PSMG1, PSMG2, PSMG3, PSMG4, PSPH, PSRC1,
PSTK, PTBP1, PTBP3, PTCD1, PTCD2, PTCD3, PTCH1, PTCH2, PTCRA, PTDSS2, PTEN, PTGDR2, PTGDS, PTGER1, PTGES2, PTGES3, PTGES3L, PTGFRN, PTGIR, PTGIS, PTGR1, PTGS2, PTH1R, PTH2, PTHLH,
PTK2, PTK2B, PTK6, PTK7, PTMA, PTMS, PTOV1, PTP4A1, PTP4A2, PTPA, PTPDC1, PTPN11, PTPN12, PTPN13, PTPN2, PTPN21, PTPN23, PTPN4, PTPN6, PTPN7, PTPN9, PTPRA, PTPRB, PTPRF, PTPRH,
PTPRJ, PTPRK, PTPRS, PTRH2, PTRHD1, PUM1, PUM2, PURA, PURB, PURG, PUS1, PUS10, PUS3, PUS7L, PUSL1, PVR, PWP1, PXMP4, PXN, PXT1, PYCR2, PYGO2, PYM1, PYROXD1, PYURF,
QNG1, QRSL1, QSOX1, QTMAN, QTRT1, QTRT2, R3HCC1, R3HCC1L, R3HDM1, R3HDM2, R3HDM4, RAB10, RAB11A, RAB11B, RAB11FIP1, RAB11FIP3, RAB11FIP4, RAB14, RAB18, RAB19, RAB1A, RAB1B, RAB21, RAB25, RAB27A,
RAB27B, RAB28, RAB29, RAB2B, RAB30, RAB32, RAB33B, RAB34, RAB35, RAB36, RAB37, RAB39A, RAB3A, RAB3B, RAB3D, RAB3GAP1, RAB3GAP2, RAB3IL1, RAB3IP, RAB40C, RAB42, RAB4B, RAB5A, RAB5C, RAB5IF,
RAB6A, RAB7A, RAB7B, RAB8B, RAB9A, RABAC1, RABEP1, RABEP2, RABGAP1, RABGAP1L, RABGGTA, RABGGTB, RABIF, RABL3, RABL6, RAC1, RAC2, RACGAP1, RACK1, RAD1, RAD17, RAD18, RAD21L1, RAD51, RAD51AP1,
RAD51B, RAD51C, RAD51D, RAD52, RAD54L, RAG1, RAI14, RALA, RALB, RALBP1, RALGAPA1, RALGAPA2, RALGAPB, RALGDS, RALGPS1, RALY, RAMAC, RAMP1, RAN, RANBP1, RANBP10, RANBP2, RANBP3, RANBP6, RANBP9,
RANGAP1, RANGRF, RAP1B, RAP1GAP2, RAP1GDS1, RAP2C, RAPGEF2, RAPGEF3, RAPGEF6, RAPH1, RARA, RARS1, RASA1, RASA2, RASAL1, RASD2, RASGEF1B, RASGRF1, RASGRP1, RASGRP2, RASGRP3, RASIP1, RASL10A, RASL11A, RASSF1,
RASSF2, RASSF4, RASSF6, RASSF7, RAVER1, RAVER2, RAX2, RBBP4, RBBP5, RBBP6, RBBP7, RBBP9, RBCK1, RBFOX2, RBIS, RBKS, RBL1, RBL2, RBM15, RBM15B, RBM17, RBM19, RBM22, RBM25, RBM26,
RBM27, RBM28, RBM3, RBM33, RBM34, RBM39, RBM4, RBM41, RBM43, RBM45, RBM48, RBM4B, RBM6, RBM7, RBM8A, RBMS1, RBMX, RBMXL1, RBP5, RBPJ, RBPMS, RBSN, RC3H1, RC3H2, RCAN1
